Organism: Homo sapiens
Source: Gene Ontology annotations
Aspect: molecular function
Evidence codes: IEA electronic annotation

Genes annotated directly (3):
- CHRNA2 (cholinergic receptor nicotinic alpha 2 subunit): enables, IEA
- PITPNA (phosphatidylinositol transfer protein alpha): enables, IEA
- PITPNB (phosphatidylinositol transfer protein beta): enables, IEA

Further genes annotated to more specific terms (37):
SERPINA5, OGDHL, VDAC1, GPR12, GPR119, PCYT1B, IGHM, PLTP, CHMP2A, PCTP, TKTL1, APOA4, HACL1, STARD10, RASGRP1, APOA5, APOC1, ESYT2, PITPNM2, ESYT1, APOA2, DHTKD1, VDAC2, JCHAIN, OGDH,
PCYT1A, ABCA1, ESYT3, TKTL2, NF1, HACL2, PITPNM1, TKT, SCARB2, CETP, RPE65, CHMP3

GO term: quaternary ammonium group binding
Binding to a quaternary ammonium group, including glycine betaine, choline, carnitine and proline. A quaternary ammonium group is any compound that can be regarded as derived from ammonium hydroxide or an ammonium salt by replacement of all four hydrogen atoms of the NH4+ ion by organic groups.
Identifier: GO:0050997
Synonyms: quaternary amine binding
Parent terms: is a small molecule binding
Child terms with annotated genes: thiamine pyrophosphate binding (8); phosphatidylcholine binding (31)
